Organism: Danio rerio
Source: Gene Ontology annotations
Aspect: molecular function
Evidence codes: IBA biological aspect of ancestor

Genes annotated directly: enables, IBA (4):
apoeb, apoa1b, apoa1a, zgc:162608

GO term: phosphatidylcholine-sterol O-acyltransferase activator activity
Binds to and increases the activity of phosphatidylcholine-sterol O-acyltransferase.
Identifier: GO:0060228
Parent terms: is a enzyme activator activity
